Set: Regulation of Extent of Cell Growth (GO:0061387)
Species: Homo sapiens
Database: Enrichr library GO Biological Process 2026
Set type: genes annotated to a Gene Ontology biological process
Resource: http://www.geneontology.org/

Genes (9):
- ABL1 (ABL proto-oncogene 1, non-receptor tyrosine kinase)
- APOE (apolipoprotein E)
- CLASP2 (cytoplasmic linker associated protein 2)
- CTTN (cortactin)
- DNM2 (dynamin 2)
- GSK3B (glycogen synthase kinase 3 beta)
- NRCAM (neuronal cell adhesion molecule)
- OLFM1 (olfactomedin 1)
- SIN3A (SIN3 transcription regulator family member A)
